Set: PSEUDOCHELERYTHRINE
Species: Homo sapiens
Database: Harmonizome dataset DGIdb Drug Targets 2026
Link: https://dgidb.org/results?searchType=drug&searchTerms=PSEUDOCHELERYTHRINE
Set type: drug
Association: protein-drug associations by data aggregation and curation
Measurement: association by data aggregation

Genes (26):
RGS12, RGS17, STAT6, ALOX12, PKM, ALOX15B, GLS, THPO, NFKB1, RGS4, KAT2A, PPARD, HTT, ALOX15, MAPK1, SMAD3, ATXN2, HSD17B10, MAPT, TP53, CYP2C19, VDR, CYP1A2, EHMT2, CYP3A4,
AR
